Gene set: Sebaceous cyst
Species: Homo sapiens
Database: Enrichr library PheWeb 2019
Set type: genes mapped to variants associated with a trait
Resource: http://pheweb.sph.umich.edu/

Genes (22):
- LMTK2 (lemur tail kinase 2)
- CALM1 (calmodulin 1)
- NEGR1 (neuronal growth regulator 1)
- NOCT (nocturnin)
- TFCP2L1 (transcription factor CP2 like 1)
- CTD-2054N24.2
- RIPK4 (receptor interacting serine/threonine kinase 4)
- GRM7 (glutamate metabotropic receptor 7)
- PLCD1 (phospholipase C delta 1)
- SEMA6A (semaphorin 6A)
- GPC5 (glypican 5)
- CTNNA2 (catenin alpha 2)
- CTDSPL (CTD small phosphatase like)
- ADGRL2 (adhesion G protein-coupled receptor L2)
- QRFPR (pyroglutamylated RFamide peptide receptor)
- HCN2 (hyperpolarization activated cyclic nucleotide gated potassium and sodium channel 2)
- KLHL1 (kelch like family member 1)
- LRRK1 (leucine rich repeat kinase 1)
- IL1RAPL1 (interleukin 1 receptor accessory protein like 1)
- CDH10 (cadherin 10)
- ERICH1 (glutamate rich 1)
- FMR1NB (FMR1 neighbor)
